# mmu-miR-7239-3p

Organism: Mus musculus
Source: DIANA-TarBase v9

Targets supported by HITS-CLIP (7):
- Camsap2 (calmodulin regulated spectrin-associated protein family, member 2)
- Eif3d (eukaryotic translation initiation factor 3, subunit D)
- Gimap7 (GTPase, IMAP family member 7)
- Map3k1 (mitogen-activated protein kinase kinase kinase 1)
- Plagl2 (pleiomorphic adenoma gene-like 2)
- Prrc2c (proline-rich coiled-coil 2C)
- S100a10 (S100 calcium binding protein A10 (calpactin))
